Organism: Gallus gallus
Source: Gene Ontology annotations
Aspect: cellular component
Evidence codes: IEA electronic annotation

Genes annotated directly (1):
- IL12B (interleukin 12B): part of, IEA

GO term: interleukin-23 complex
A protein complex that is composed of an interleukin-23 alpha (p19, product of the IL23A gene) and an interleukin-12 beta (p40, product of the IL12B gene) subunit and is secreted into the extracellular space.
Identifier: GO:0070743
Synonyms: IL-23 complex
Parent terms: is a extracellular protein-containing complex
